Noonan syndrome 3
Mus musculus, Rat Genome Database disease ontology annotations

A Noonan syndrome that has material basis in heterozygous mutation in the KRAS gene.

Identifier: DOID:0060581
Synonyms: NS3
Parent terms: is a autosomal dominant disease; is a Noonan syndrome
Evidence codes: IAGP association of genotype and phenotype; ISO sequence orthology

Genes annotated directly (4):
- Kras (Kras proto-oncogene, GTPase): IAGP from MouseDO; ISO from CTD; ISO from OMIM; 1 more
- Ptpn11 (protein tyrosine phosphatase, non-receptor type 11): ISO from ClinVar PMID:11704759
- Raf1 (Raf1 proto-oncogene, serine/threonine kinase): ISO from ClinVar PMID:17603482
- Shoc2 (Shoc2, leucine rich repeat scaffold protein): ISO from ClinVar PMID:25741868
